Organism: Danio rerio
Source: Gene Ontology annotations
Aspect: biological process
Evidence codes: ISS sequence or structural similarity

Genes annotated directly (1):
- banf1 (barrier to autointegration nuclear assembly factor 1): involved in, ISS

GO term: negative regulation of protein ADP-ribosylation
Any process that decreases the frequency, rate or extent of protein ADP-ribosylation. Protein ADP-ribosylation is the transfer, from NAD, of ADP-ribose to protein amino acids.
Identifier: GO:0010836
Synonyms: negative regulation of protein amino acid ADP-ribosylation
Parent terms: is a regulation of protein ADP-ribosylation; is a negative regulation of catalytic activity
